Organism: Homo sapiens
Source: Harmonizome dataset InterPro Predicted Protein Domain Annotations
Set type: protein domain
Association: protein-protein domain associations by sequence similarity to domain signatures
Measurement: association by computational motif search

Genes (13):
- LBP (lipopolysaccharide binding protein)
- BPIFA2 (BPI fold containing family A member 2)
- BPIFB6 (BPI fold containing family B member 6)
- BPIFC (BPI fold containing family C)
- BPIFB3 (BPI fold containing family B member 3)
- BPIFB1 (BPI fold containing family B member 1)
- CETP (cholesteryl ester transfer protein)
- BPIFB2 (BPI fold containing family B member 2)
- BPI (bactericidal permeability increasing protein)
- BPIFA1 (BPI fold containing family A member 1)
- PLTP (phospholipid transfer protein)
- BPIFA3 (BPI fold containing family A member 3)
- BPIFB4 (BPI fold containing family B member 4)

Gene set: Bactericidal permeability-increasing protein, alpha/beta domain
Link: https://www.ebi.ac.uk/interpro/entry/IPR017943
